Epinephrine Action Pathway
Mus musculus, PathWhiz, Enrichment Map gene sets

Identifier: PW000638
Note: members projected from human orthologs

Genes (40):
- Abcc8 (ATP-binding cassette, sub-family C member 8)
- Abcc9 (ATP-binding cassette, sub-family C member 9)
- Adrb1 (adrenergic receptor, beta 1)
- Atp1a1 (ATPase, Na+/K+ transporting, alpha 1 polypeptide)
- Atp1a2 (ATPase, Na+/K+ transporting, alpha 2 polypeptide)
- Atp1a3 (ATPase, Na+/K+ transporting, alpha 3 polypeptide)
- Atp1b1 (ATPase, Na+/K+ transporting, beta 1 polypeptide)
- Atp1b2 (ATPase, Na+/K+ transporting, beta 2 polypeptide)
- Atp1b3 (ATPase, Na+/K+ transporting, beta 3 polypeptide)
- Atp2a2 (ATPase, Ca++ transporting, cardiac muscle, slow twitch 2)
- Cacna1c (calcium channel, voltage-dependent, L type, alpha 1C subunit)
- Cacna1g (calcium channel, voltage-dependent, T type, alpha 1G subunit)
- Cacna1h (calcium channel, voltage-dependent, T type, alpha 1H subunit)
- Cacna2d2 (calcium channel, voltage-dependent, alpha 2/delta subunit 2)
- Cacnb1 (calcium channel, voltage-dependent, beta 1 subunit)
- Chrm2 (cholinergic receptor, muscarinic 2, cardiac)
- Dlg1 (discs large MAGUK scaffold protein 1)
- Hcn4 (hyperpolarization-activated, cyclic nucleotide-gated K+ 4)
- Kcna5 (potassium voltage-gated channel, shaker-related subfamily, member 5)
- Kcnd3 (potassium voltage-gated channel, Shal-related family, member 3)
- Kcne1 (potassium voltage-gated channel, Isk-related subfamily, member 1)
- Kcne2 (potassium voltage-gated channel, Isk-related subfamily, gene 2)
- Kcnh2 (potassium voltage-gated channel, subfamily H (eag-related), member 2)
- Kcnj11 (potassium inwardly rectifying channel, subfamily J, member 11)
- Kcnj2 (potassium inwardly-rectifying channel, subfamily J, member 2)
- Kcnj3 (potassium inwardly-rectifying channel, subfamily J, member 3)
- Kcnj4 (potassium inwardly-rectifying channel, subfamily J, member 4)
- Kcnj5 (potassium inwardly-rectifying channel, subfamily J, member 5)
- Kcnj8 (potassium inwardly-rectifying channel, subfamily J, member 8)
- Kcnk1 (potassium channel, subfamily K, member 1)
- Kcnq1 (potassium voltage-gated channel, subfamily Q, member 1)
- Prkaca (protein kinase, cAMP dependent, catalytic, alpha)
- Prkar1a (protein kinase, cAMP dependent regulatory, type I, alpha)
- Ryr2 (ryanodine receptor 2, cardiac)
- Scn5a (sodium channel, voltage-gated, type V, alpha)
- Slc8a1 (solute carrier family 8 (sodium/calcium exchanger), member 1)
- Snta1 (syntrophin, acidic 1)
- Sntb1 (syntrophin, basic 1)
- Sntb2 (syntrophin, basic 2)
- Tpm2 (tropomyosin 2, beta)
